# PMC11732233-mmc1.pdf-280-ZNF337_ZNF337

Organism: Homo sapiens
Source: Harmonizome dataset Rummagene Transcription Factor Associations 2026
Set type: transcription factor
Association: gene-transcription factor associations from automated text-mining of biomedical literature
Measurement: association by text-mining

Genes (45):
- ACRV1 (acrosomal vesicle protein 1)
- ACTA2 (actin alpha 2, smooth muscle)
- ADGRL1 (adhesion G protein-coupled receptor L1)
- ADRB2 (adrenoceptor beta 2)
- ALDH3A2 (aldehyde dehydrogenase 3 family member A2)
- AQP6 (aquaporin 6)
- BIRC5 (baculoviral IAP repeat containing 5)
- CAPG (capping actin protein, gelsolin like)
- CD81 (CD81 molecule)
- CHRNA9 (cholinergic receptor nicotinic alpha 9 subunit)
- CLK1 (CDC like kinase 1)
- CPN1 (carboxypeptidase N subunit 1)
- DDN (dendrin)
- EIF2B2 (eukaryotic translation initiation factor 2B subunit beta)
- GLYR1 (glyoxylate reductase 1 homolog)
- GTF3C2 (general transcription factor IIIC subunit 2)
- HAAO (3-hydroxyanthranilate 3,4-dioxygenase)
- HOXB5 (homeobox B5)
- KBTBD4 (kelch repeat and BTB domain containing 4)
- KCNK5 (potassium two pore domain channel subfamily K member 5)
- MALT1 (MALT1 paracaspase)
- MCCC2 (methylcrotonyl-CoA carboxylase subunit 2)
- MIER2 (MIER family member 2)
- MRPS2 (mitochondrial ribosomal protein S2)
- N4BP2L1 (NEDD4 binding protein 2 like 1)
- NOL6 (nucleolar protein 6)
- NR1H2 (nuclear receptor subfamily 1 group H member 2)
- PAFAH1B1 (platelet activating factor acetylhydrolase 1b regulatory subunit 1)
- PCYT1A (phosphate cytidylyltransferase 1A, choline)
- PIP4K2B (phosphatidylinositol-5-phosphate 4-kinase type 2 beta)
- PKD2 (polycystin 2, transient receptor potential cation channel)
- POLR3G (RNA polymerase III subunit G)
- POM121 (POM121 transmembrane nucleoporin)
- PPP2R5D (protein phosphatase 2 regulatory subunit B'delta)
- PSG7 (pregnancy specific beta-1-glycoprotein 7)
- RHOF (ras homolog family member F, filopodia associated)
- SERPINC1 (serpin family C member 1)
- SLC16A5 (solute carrier family 16 member 5)
- SPON1 (spondin 1)
- SRI (sorcin)
- SYDE1 (synapse defective Rho GTPase activating protein 1)
- TBPL1 (TATA-box binding protein like 1)
- TMED10 (transmembrane p24 trafficking protein 10)
- ZNF571 (zinc finger protein 571)
- ZZEF1 (zinc finger ZZ-type and EF-hand domain containing 1)

Study: PMC11732233
